Disease: calcium metabolism disease
Species: Mus musculus
Database: Alliance of Genome Resources disease annotations
Description: Disorders in the processing of calcium in the body: its absorption, transport, storage, and utilization.
Identifier: DOID:10575
Synonyms: calcium metabolism disorder; calcium metabolism disorders
Parent terms: is a mineral metabolism disease
Child terms with annotated genes: renal hypomagnesemia 5 with ocular involvement (1); rickets (18); hypercalcemia (9); calcinosis (74); pseudohypoparathyroidism (4); Hypercalciuria (6); Hypocalcemia (9)
Evidence codes: IEA electronic annotation

Associated genes (5):
- Akap5 (A kinase anchor protein 5): marker via orthology, IEA based on Akap5 (Rno)
- Tbx1 (T-box 1): implicated via orthology, IEA based on TBX1 (Hsa)
- Casr (calcium-sensing receptor): implicated via orthology, IEA based on CASR (Hsa) | marker via orthology, IEA based on Casr (Rno)
- Vdr (vitamin D (1,25-dihydroxyvitamin D3) receptor): marker via orthology, IEA based on Vdr (Rno)
- Adcy10 (adenylate cyclase 10): implicated via orthology, IEA based on ADCY10 (Hsa)

Further genes annotated to more specific terms (97):
- Lbr (lamin B receptor)
- Cldn19 (claudin 19)
- Jam2 (junction adhesion molecule 2)
- Pdgfb (platelet derived growth factor subunit B)
- Runx2 (runt related transcription factor 2)
- Bmp4 (bone morphogenetic protein 4)
- Fgf2 (fibroblast growth factor 2)
- Phex (phosphate regulating endopeptidase homolog, X-linked)
- Pdgfrb (platelet derived growth factor receptor, beta polypeptide)
- Rnaseh2b (ribonuclease H2, subunit B)
- Cyp27b1 (cytochrome P450, family 27, subfamily b, polypeptide 1)
- Slc20a2 (solute carrier family 20, member 2)
- Pik3r1 (phosphoinositide-3-kinase regulatory subunit 1)
- Sod2 (superoxide dismutase 2, mitochondrial)
- Cenpc1 (centromere protein C1)
- Myorg (myogenesis regulating glycosidase (putative))
- Naa60 (N(alpha)-acetyltransferase 60, NatF catalytic subunit)
- Rnaseh2c (ribonuclease H2, subunit C)
- Sod1 (superoxide dismutase 1, soluble)
- Enpp1 (ectonucleotide pyrophosphatase/phosphodiesterase 1)
- Il6 (interleukin 6)
- Gpx1 (glutathione peroxidase 1)
- Vkorc1 (vitamin K epoxide reductase complex, subunit 1)
- Amelx (amelogenin, X-linked)
- Tagln (transgelin)
- Ager (advanced glycosylation end product-specific receptor)
- Brd4 (bromodomain containing 4)
- Fam20c (FAM20C, golgi associated secretory pathway kinase)
- Notch1 (notch 1)
- Clcn5 (chloride channel, voltage-sensitive 5)
- Gnas (GNAS complex locus)
- Fbn1 (fibrillin 1)
- Clcn3 (chloride channel, voltage-sensitive 3)
- Mthfr (methylenetetrahydrofolate reductase)
- Bglap3 (bone gamma-carboxyglutamate protein 3)
- Sparc (secreted acidic cysteine rich glycoprotein)
- Gpx3 (glutathione peroxidase 3)
- Erbb2 (erb-b2 receptor tyrosine kinase 2)
- Adar (adenosine deaminase, RNA-specific)
- Phactr1 (phosphatase and actin regulator 1)
- Mgp (matrix Gla protein)
- Gna11 (guanine nucleotide binding protein, alpha 11)
- Slc34a3 (solute carrier family 34 (sodium phosphate), member 3)
- Trmt5 (TRM5 tRNA methyltransferase 5)
- Trpm6 (transient receptor potential cation channel, subfamily M, member 6)
- Akp3 (alkaline phosphatase 3, intestine, not Mn requiring)
- Lsm11 (U7 snRNP-specific Sm-like protein LSM11)
- Ap2s1 (adaptor-related protein complex 2, sigma 1 subunit)
- Dmp1 (dentin matrix protein 1)
- Smarca4 (SWI/SNF related, matrix associated, actin dependent regulator of chromatin, subfamily a, member 4)
- Galnt3 (polypeptide N-acetylgalactosaminyltransferase 3)
- Fgf23 (fibroblast growth factor 23)
- Ammecr1 (AMMECR nuclear protein 1)
- Bglap2 (bone gamma-carboxyglutamate protein 2)
- Ocln (occludin)
- Fam111a (family with sequence similarity 111, member A)
- Cmpk2 (cytidine/uridine monophosphate kinase 2)
- Pthlh (parathyroid hormone-like peptide)
- Slc29a1 (solute carrier family 29 (nucleoside transporters), member 1)
- Gy (gyro deletion region)
- Alppl2 (alkaline phosphatase, placental-like 2)
- Polg2 (polymerase (DNA directed), gamma 2, accessory subunit)
- Isg15 (ISG15 ubiquitin-like modifier)
- Alpl (alkaline phosphatase, liver/bone/kidney)
- Pla2g7 (phospholipase A2, group VII (platelet-activating factor acetylhydrolase, plasma))
- Clcn4 (chloride channel, voltage-sensitive 4)
- Cd40lg (CD40 ligand)
- Alpi (alkaline phosphatase, intestinal)
- Cd40 (CD40 antigen)
- Slc34a2 (solute carrier family 34 (sodium phosphate), member 2)
- Spink1 (serine peptidase inhibitor, Kazal type 1)
- Slc34a1 (solute carrier family 34 (sodium phosphate), member 1)
- Agt (angiotensinogen)
- Trex1 (three prime repair exonuclease 1)
- Xpr1 (xenotropic and polytropic retrovirus receptor 1)
- Rnaseh2a (ribonuclease H2, large subunit)
- Cyp24a1 (cytochrome P450, family 24, subfamily a, polypeptide 1)
- Cyp3a13 (cytochrome P450, family 3, subfamily a, polypeptide 13)
- Ctnnb1 (catenin beta 1)
- Gnasas1 (GNAS antisense RNA 1)
- Stx16 (syntaxin 16)
- Nt5e (5' nucleotidase, ecto)
- Pth (parathyroid hormone)
- Samhd1 (SAM domain and HD domain, 1)
- Atp5f1d (ATP synthase F1 subunit delta)
- Ifih1 (interferon induced with helicase C domain 1)
- Spp1 (secreted phosphoprotein 1)
- Rrp12 (ribosomal RNA processing 12 homolog)
- Abcc6 (ATP-binding cassette, sub-family C member 6)
- Fam20a (FAM20A, golgi associated secretory pathway pseudokinase)
- Kl (klotho)
- Tnfrsf11b (tumor necrosis factor receptor superfamily, member 11b (osteoprotegerin))
- Pth1r (parathyroid hormone 1 receptor)
- Cyp2r1 (cytochrome P450, family 2, subfamily r, polypeptide 1)
- Golgb1 (golgin B1)
- Bglap (bone gamma carboxyglutamate protein)
- Gsn (gelsolin)
